GO term: negative regulation of keratinocyte differentiation
Species: Homo sapiens
Database: Gene Ontology annotations
Description: Any process that stops, prevents, or reduces the frequency, rate or extent of keratinocyte differentiation.
Identifier: GO:0045617
Synonyms: down regulation of keratinocyte differentiation; down-regulation of keratinocyte differentiation; downregulation of keratinocyte differentiation
Parent terms: is a negative regulation of epidermal cell differentiation; is a regulation of keratinocyte differentiation; is a negative regulation of multicellular organismal process
Regulates: negatively regulates keratinocyte differentiation
Aspect: biological process
Evidence codes: IDA direct assay; IEA electronic annotation; IMP mutant phenotype; ISS sequence or structural similarity

Genes annotated directly (8):
- HOXA7 (homeobox A7): acts upstream of or within, IDA PMID:11435435
- OVOL2 (ovo like zinc finger 2): involved in, IMP PMID:19700410
- EXTL3 (exostosin like glycosyltransferase 3): involved in, IDA PMID:22727489; IEA
- REG3A (regenerating family member 3 alpha): involved in, IDA (part of response to wounding) PMID:22727489; ISS
- REG3G (regenerating family member 3 gamma): involved in, ISS
- KRT15 (keratin 15): involved in, ISS
- SHOC2 (SHOC2 leucine rich repeat scaffold protein): involved in, IMP PMID:23524970
- SRSF6 (serine and arginine rich splicing factor 6): involved in, IMP PMID:24440982
